Set: GOBP_LIPID_DROPLET_FORMATION
Species: Mus musculus
Database: MSigDB 2026.2.Mm, GO biological process
Description: lipid droplet formation
Exact source: GO:0140042

Members (22):
Pla2g4c, Plin5, Fitm2, Adig, Smim22, Fabp4, Cds1, Sqle, Rnf213, Zfyve1, Rab40c, Bscl2, Cds2, Mospd2, Fabp1, Ldaf1, Aup1, Negr1, Dab2ip, Fitm1, Pisd, Fabp2
